# ETOPOSIDE

Organism: Homo sapiens
Source: Probes & Drugs

Targets (11):
- APEX1 (apurinic/apyrimidinic endodeoxyribonuclease 1): biochemical pActivity 4.45
- BLM (BLM RecQ like helicase): biochemical pActivity 4.5
- GAA (alpha glucosidase): biochemical pActivity 4.45
- GMNN (geminin DNA replication inhibitor): biochemical pActivity 5.95
- LMNA (lamin A/C): biochemical pActivity 4.8
- MTOR (mechanistic target of rapamycin kinase): cellular pActivity 5.98
- NFO: biochemical pActivity 6.0
- NPSR1 (neuropeptide S receptor 1): biochemical pActivity 4.6
- PMP22 (peripheral myelin protein 22): biochemical pActivity 6.67
- POLB (DNA polymerase beta): biochemical pActivity 5.22
- RECQL (RecQ like helicase): biochemical pActivity 4.85
